# otolith morphogenesis (GO:0032474)

Organism: Danio rerio
Source: FishEnrichr library GO Biological Process GeneRIF Predicted zscore
Set type: genes predicted for the term from their co-expression with genes already linked to it

Genes (78):
tmem67 stk36 cdc14aa grhl1 snai1b kif7 igf2bp1 elavl2 ctnna1 slc2a10 jupa dmrt1 akap12b prpf8 lft1 tfap2c wee1 kif11 cdkl1 frem1b racgap1 odad3 foxj1a erbb2 tp63
pax3b pkd2 cad has2 vangl2 sycp1 aspm drc4 cfap53 cep72 ncln myf5 lama1 kif17 cyp26a1 prickle1a greb1 crabp2b ttll3 alcamb gli2b tbx16l lamb1a dzip1l cdx4
fgfr1a gli1 dnaaf4 cers2b ift56 hoxb1a gsdf wnt3a cdx1a dlx3b efnb2b ift88 nusap1 efemp2a cetn4 ism1 cemip2 znfl1 cc2d2a aldh1a2 nucleolin krt8 cyp2aa9 wnt5b piwil2
ahi1 ruvbl2 ift54
